GO term: cell fate determination
Species: Sus scrofa
Database: Gene Ontology annotations
Description: The cellular developmental process involved in cell fate commitment that occurs after cell fate specification, in which a cell is irreversibly committed to a cellular developmental fate which is heritable on cell division.
Identifier: GO:0001709
Parent terms: is a cellular developmental process; part of cell fate commitment
Child terms with annotated genes: myoblast fate determination (1); muscle cell fate determination (1); cardiac cell fate determination (3)
Aspect: biological process
Evidence codes: IEA electronic annotation

Genes annotated directly (1):
- NOTCH3 (notch receptor 3): involved in, IEA

Further genes annotated to more specific terms (5):
ISL1, SOX17, MYOD1, MEF2C, MESP1
